Organism: Homo sapiens
Source: miEAA, miRTarBase mature

microRNAs (1):
hsa-miR-335-5p

microRNA set: TBX5
